rescue of stalled mitochondrial ribosome
Macaca mulatta, Gene Ontology annotations

A process of mitochondrial translational elongation that takes place when a mitochondrial ribosome has stalled during translation, and results in freeing the ribosome from the stalled translation complex.

Identifier: GO:7770016
Parent terms: is a mitochondrial translational elongation; is a rescue of stalled cytosolic ribosome
Aspect: biological process
Evidence codes: IEA electronic annotation

Genes annotated directly (1):
- MTRFR (mitochondrial translation release factor in rescue): involved in, IEA
